# cytosol (part 1 of 5)

Organism: Arabidopsis thaliana
Source: Gene Ontology annotations
Aspect: cellular component
Evidence codes: HDA high-throughput direct assay; IBA biological aspect of ancestor; IDA direct assay; IEA electronic annotation; IMP mutant phenotype; IPI physical interaction; ISM sequence model; ISS sequence or structural similarity; NAS non-traceable author statement; RCA reviewed computational analysis; TAS traceable author statement

The part of the cytoplasm that does not contain organelles but which does contain other particulate matter, such as protein complexes.

Genes annotated directly (2141):
- AAC1: located in, HDA PMID:28887381
- AAE13: located in, IDA PMID:21642549
- AAE3: located in, HDA PMID:25293756; HDA PMID:28887381
- AAE7: located in, HDA PMID:28887381
- AARE: located in, HDA PMID:25293756; HDA PMID:28887381; IDA PMID:36650210
- ABA2: is active in, IBA | located in, IDA PMID:12417697
- ABCB19: located in, HDA PMID:28887381
- ABCB2 (P-glycoprotein 2): located in, HDA PMID:28887381
- ABCB20: located in, HDA PMID:28887381
- ABCB21: located in, HDA PMID:28887381
- ABCB28 (non-intrinsic ABC protein 8): located in, HDA PMID:28887381
- ABCB4: located in, HDA PMID:28887381
- ABCB5: located in, HDA PMID:28887381
- ABCB9 (P-glycoprotein 9): located in, HDA PMID:28887381
- ABCC10: located in, HDA PMID:28887381
- ABCC14: located in, HDA PMID:28887381
- ABCC4: located in, HDA PMID:28887381
- ABCC8: located in, HDA PMID:28887381
- ABCE2: located in, HDA PMID:28887381
- ABCF4: located in, HDA PMID:28887381
- ABCI15: located in, HDA PMID:28887381
- ABCI19: located in, IDA; IEA
- ABCI20: located in, IDA
- ABCI21: located in, IDA; IEA
- ABI3: located in, IDA PMID:15998807
- ACA4: located in, HDA PMID:28887381
- ACBP4: is active in, IBA | located in, IDA PMID:18773301; HDA PMID:28887381; IEA
- ACBP5: is active in, IBA | located in, IDA PMID:18773301; IEA
- ACBP6: located in, IDA PMID:18621979; HDA PMID:25293756; IDA PMID:8660683
- ACD1: located in, HDA PMID:28887381
- ACD1-LIKE: located in, HDA PMID:28887381
- ACD2: located in, IDA PMID:16387834
- ACL: located in, HDA PMID:25293756
- ACLA-1: located in, IDA PMID:12376641; IEA
- ACLA-3: located in, HDA PMID:25293756; IEA
- ACLB-1: is active in, IBA | located in, HDA PMID:25293756; HDA PMID:28887381; IEA
- ACLB-2 (ATP citrate lyase subunit B 2): is active in, IBA | located in, IDA PMID:12376641; HDA PMID:25293756; IEA
- ACO1: located in, IDA PMID:41604457; NAS PMID:17013749; HDA PMID:25293756
- ACO2: located in, HDA PMID:25293756; NAS PMID:17013749; HDA PMID:28887381
- ACO3: located in, NAS PMID:17013749; IDA PMID:25061985
- ACP4 (acyl carrier protein 4): located in, HDA PMID:28887381
- ACR3: located in, TAS PMID:12481063
- ACR4: located in, ISS PMID:12481063
- ACR7: located in, ISS PMID:12481063
- ACS: located in, HDA PMID:25293756
- ACT1: located in, HDA PMID:25293756
- ACT11: located in, HDA PMID:25293756
- ACT12: located in, HDA PMID:28887381
- ACT2: located in, HDA PMID:25293756; HDA PMID:28887381
- ACT3: located in, HDA PMID:28887381
- ACT7: is active in, IBA | located in, HDA PMID:25293756; IDA PMID:30404821
- ACT8: located in, HDA PMID:25293756
- ACX1: located in, HDA PMID:25293756; HDA PMID:28887381
- ACX4: located in, HDA PMID:28887381
- ADC1: located in, IDA PMID:28109885; IEA
- ADC2 (arginine decarboxylase 2): located in, IDA PMID:28109885; IEA
- ADF1: located in, HDA PMID:25293756; HDA PMID:28887381
- ADF2: located in, HDA PMID:25293756; HDA PMID:28887381
- ADF3: located in, HDA PMID:25293756
- ADF4: located in, HDA PMID:25293756
- ADF5: located in, HDA PMID:25293756
- ADH1: is active in, IBA | located in, HDA PMID:25293756
- ADK1: is active in, IBA | located in, TAS PMID:11115893; HDA PMID:25293756; HDA PMID:28887381
- ADK2: is active in, IBA | located in, HDA PMID:25293756
- ADNT1: located in, HDA PMID:28887381
- AER: located in, IDA PMID:16299173; HDA PMID:25293756
- AGD6: located in, HDA PMID:28887381
- AGO2: located in, IDA PMID:27762650
- AGO5: located in, IDA PMID:26023161
- AGT: located in, HDA PMID:25293756
- AHP2: located in, HDA PMID:28887381; IEA
- AIG2: located in, HDA PMID:25293756; HDA PMID:28887381
- AIP2: located in, IDA PMID:15998807
- AIR12: located in, HDA PMID:25293756; HDA PMID:28887381
- AIRP1 (RING/U-box superfamily protein): is active in, IBA | located in, IDA PMID:20884812; IEA
- AIRP2: is active in, IBA | located in, IDA PMID:21969385; IDA PMID:28626006; IEA
- AK-HSDH I: located in, HDA PMID:25293756
- AKR2B: located in, HDA PMID:25293756
- AKR4C11: is active in, IBA | located in, HDA PMID:25293756
- AKR4C8: is active in, IBA | located in, HDA PMID:25293756
- ALDH10A8: located in, HDA PMID:25293756
- ALDH10A9: located in, HDA PMID:25293756; HDA PMID:28887381
- ALDH11A3: located in, HDA PMID:25293756
- ALDH12A1: located in, HDA PMID:25293756
- ALDH2B4: located in, HDA PMID:28887381
- ALDH2C4: located in, HDA PMID:28887381; IEA
- ALDH5F1: located in, HDA PMID:25293756
- ALDH6B2: located in, HDA PMID:25293756
- ALIS1: located in, HDA PMID:28887381
- ALPHA-SNAP1: located in, HDA PMID:28887381
- ALPHA-SNAP2: located in, HDA PMID:28887381
- AMI1: located in, HDA PMID:25293756
- AN (NAD(P)-binding Rossmann-fold superfamily protein): located in, IDA PMID:30404821
- ANNAT1: located in, IDA PMID:15161963; HDA PMID:25293756
- ANNAT2: located in, HDA PMID:25293756; IEA
- AO4: located in, TAS PMID:19297586
- AOAT2 (alanine-2-oxoglutarate aminotransferase 2): located in, HDA PMID:25293756
- AOC1: located in, HDA PMID:28887381
- AOC2: located in, HDA PMID:28887381
- APG1 (S-adenosyl-L-methionine-dependent methyltransferases superfamily protein): located in, HDA PMID:28887381
- APK3: located in, IDA PMID:19304933; TAS PMID:19903478; IEA
- APK4: located in, IDA PMID:19304933
- APM1: located in, HDA PMID:25293756
- APP1: located in, HDA PMID:25293756
- APT1: is active in, IBA | located in, IDA PMID:12010467; HDA PMID:25293756
- APT2: is active in, IBA | located in, ISS PMID:12010467
- APT3: is active in, IBA | located in, IDA PMID:12010467; HDA PMID:25293756
- APX1: located in, HDA PMID:25293756; TAS PMID:8422923
- APX2: located in, IDA PMID:29877633; TAS PMID:9144965
- APX6: located in, TAS PMID:12068123
- AR192 (Co-chaperone GrpE family protein): located in, HDA PMID:28887381
- ARA-2: located in, IDA PMID:30764708
- ARA1: is active in, IBA | located in, HDA PMID:25293756; IDA PMID:27145098
- ARA6 (Ras-related small GTP-binding family protein): located in, HDA PMID:28887381
- ARC3: located in, HDA PMID:25293756
- ARC5: located in, IDA PMID:32005784; IEA
- ARCK1: located in, IDA PMID:22225700; IEA
- ARD1: located in, HDA PMID:28887381
- ARD3: located in, HDA PMID:25293756
- ARD4: located in, HDA PMID:25293756
- ARF1A1C: located in, HDA PMID:28887381
- ARFA1E: located in, HDA PMID:28887381
- ARFA1F: located in, HDA PMID:25293756
- ARFD1B (ADP-ribosylation factor D1B): located in, IDA PMID:35876822
- ARGAH1: located in, HDA PMID:28887381
- ARGAH2: located in, HDA PMID:28887381
- ARP7 (actin-related protein 7): located in, HDA PMID:28887381
- ASG2: located in, IDA PMID:26147561; IDA PMID:28663238; IEA
- ASN1: is active in, IBA | located in, HDA PMID:25293756
- ASN2: is active in, IBA | located in, HDA PMID:25293756
- ASP1: located in, HDA PMID:25293756
- ASP2: located in, HDA PMID:25293756; IDA PMID:7894512
- ASP3: located in, HDA PMID:25293756
- ASP4: located in, HDA PMID:25293756; ISS PMID:7894512
- AT-IE: located in, HDA PMID:25293756
- AT14A: located in, HDA PMID:28887381
- AT1G01100: located in, HDA PMID:28887381
- AT1G01320 (Tetratricopeptide repeat (TPR)-like superfamily protein): located in, IDA PMID:26862170; IEA
- AT1G01800: located in, HDA PMID:25293756
- AT1G01910 (P-loop containing nucleoside triphosphate hydrolases superfamily protein): located in, IDA PMID:28096354; IEA
- AT1G02813: is active in, IBA | located in, IDA PMID:37631202
- AT1G02816: is active in, IBA | located in, IDA PMID:37631202
- AT1G03760: located in, IDA PMID:35943836
- AT1G04300: located in, IDA PMID:26867179
- AT1G04480 (Ribosomal protein L14p/L23e family protein): located in, HDA PMID:28887381
- AT1G06000 (UDP-Glycosyltransferase superfamily protein): located in, HDA PMID:25293756
- AT1G06020: is active in, IBA | located in, IDA PMID:28441933
- AT1G06030: is active in, IBA | located in, IDA PMID:28441933
- AT1G06550: located in, HDA PMID:25293756
- AT1G06620: located in, IDA PMID:37041145
- AT1G06900: located in, HDA PMID:25293756
- AT1G07660: located in, HDA PMID:28887381
- AT1G07750: located in, HDA PMID:25293756
- AT1G07820: located in, HDA PMID:28887381
- AT1G07920: located in, HDA PMID:25293756
- AT1G08110: located in, HDA PMID:25293756
- AT1G08410: is active in, IBA | located in, IDA PMID:26272902; IEA
- AT1G09200: located in, HDA PMID:28887381
- AT1G09310: located in, HDA PMID:25293756
- AT1G09640: located in, HDA PMID:25293756
- AT1G10310: is active in, IBA | located in, IDA PMID:17550420
- AT1G11930: located in, IDA PMID:38954500
- AT1G12000: is active in, IBA | located in, HDA PMID:25293756
- AT1G12010: located in, HDA PMID:25293756
- AT1G12050: located in, HDA PMID:25293756
- AT1G12080 (Vacuolar calcium-binding protein-like protein): located in, IDA PMID:17145720; HDA PMID:25293756; IEA
- AT1G12310: located in, HDA PMID:25293756
- AT1G13460: located in, IDA PMID:26517938; IEA
- AT1G13930: located in, HDA PMID:25293756
- AT1G15120: located in, HDA PMID:25293756
- AT1G15130: located in, IDA PMID:26342016; IDA PMID:31363038
- AT1G15270: located in, HDA PMID:25293756
- AT1G15415: located in, IDA PMID:19672620
- AT1G15670: is active in, IBA | located in, IDA PMID:24363316; IEA
- AT1G16350: located in, HDA PMID:25293756
- AT1G18210: located in, HDA PMID:25293756
- AT1G19130: located in, HDA PMID:25293756
- AT1G21770 (Acyl-CoA N-acyltransferases (NAT) superfamily protein): located in, HDA PMID:25293756
- AT1G22160: is active in, IBA | located in, IDA PMID:24600465
- AT1G22610: located in, IDA PMID:29259105
- AT1G22730 (MA3 domain-containing protein): located in, IDA PMID:29084871; IEA
- AT1G23130: located in, HDA PMID:25293756
- AT1G23140: located in, HDA PMID:25293756
- AT1G23390: is active in, IBA | located in, IDA PMID:28446542
- AT1G23410: located in, HDA PMID:25293756
- AT1G23440: located in, HDA PMID:25293756; IEA
- AT1G24735: located in, TAS PMID:9484457
- AT1G26520: is active in, IDA PMID:37965006
- AT1G26640: is active in, IBA | located in, IDA PMID:26216978; IEA
- AT1G26800: is active in, IBA | located in, IDA PMID:29087340
- AT1G26921: located in, HDA PMID:25293756
- AT1G27020: located in, HDA PMID:25293756
- AT1G27180: located in, HDA PMID:25293756
- AT1G27461: located in, IDA PMID:36083579
- AT1G29250: located in, IDA PMID:30576513
- AT1G29800 (RING/FYVE/PHD-type zinc finger family protein): located in, IDA PMID:37008475
- AT1G29850: located in, HDA PMID:25293756; IDA PMID:26884483
- AT1G30580: located in, IDA PMID:23550829; HDA PMID:25293756; IEA
- AT1G30690: located in, HDA PMID:25293756
- AT1G30820: located in, IDA PMID:30030857
- AT1G32470: located in, HDA PMID:25293756
- AT1G33030: located in, TAS PMID:9484457
- AT1G34030: is active in, IBA | located in, HDA PMID:28887381
- AT1G44790: located in, HDA PMID:25293756
- AT1G47400: located in, IDA PMID:30323182
- AT1G49650: located in, HDA PMID:25293756
- AT1G50110: is active in, IBA | located in, IDA PMID:25851613
- AT1G50290: located in, IMP PMID:18614705
- AT1G50380: located in, HDA PMID:25293756
- AT1G51570 (Calcium-dependent lipid-binding (CaLB domain) plant phosphoribosyltransferase family protein): located in, IDA PMID:29259105
- AT1G51990: located in, TAS PMID:9484457
- AT1G53030 (Cytochrome C oxidase copper chaperone (COX17)): located in, HDA PMID:25293756
- AT1G53885: located in, IDA PMID:24600465
- AT1G54020: located in, HDA PMID:25293756
- AT1G54290: located in, HDA PMID:25293756
- AT1G54410: located in, HDA PMID:25005920; HDA PMID:25293756
- AT1G57720: located in, HDA PMID:25293756
- AT1G58220 (Homeodomain-like superfamily protein): located in, HDA PMID:25293756
- AT1G60420: located in, HDA PMID:25293756
- AT1G62480: located in, IDA PMID:17145720; HDA PMID:25293756; IEA
- AT1G62820: located in, HDA PMID:25293756
- AT1G62900: located in, TAS PMID:9484457
- AT1G63140: located in, TAS PMID:9484457
- AT1G63210: located in, HDA PMID:25293756
- AT1G63660: is active in, IBA | located in, HDA PMID:25293756
- AT1G64190: is active in, IBA | located in, IDA PMID:26941195; IEA
- AT1G65240: located in, IDA PMID:27872247; IEA
- AT1G65690: is active in, IBA | located in, IDA PMID:26849212; IDA PMID:27110948; IEA
- AT1G66130: located in, HDA PMID:25293756
- AT1G69190: located in, IDA PMID:17289662; IEA
- AT1G71730: located in, HDA PMID:25293756
- AT1G71840: located in, HDA PMID:25293756
- AT1G72880: located in, HDA PMID:25293756
- AT1G73460: located in, IDA PMID:30404821
- AT1G74450 (BPS1-like protein (DUF793)): located in, IDA PMID:26485022; IEA
- AT1G74940: located in, IDA PMID:24600465
- AT1G75280: located in, HDA PMID:25293756
- AT1G77090: located in, HDA PMID:25293756
- AT1G77520: located in, TAS PMID:9484457
- AT1G77530: located in, TAS PMID:9484457
- AT1G78020: is active in, IBA | located in, IDA PMID:24600465
- AT1G79210 (N-terminal nucleophile aminohydrolases (Ntn hydrolases) superfamily protein): located in, HDA PMID:25293756
- AT1G79260: located in, HDA PMID:25293756
- AT1G79740: located in, HDA PMID:25293756
- AT1G79870: colocalizes with, IDA PMID:30233632
- AT1G79890: located in, HDA PMID:25293756
- AT1G80360: located in, HDA PMID:25293756
- AT1G80440 (Galactose oxidase/kelch repeat superfamily protein): is active in, IBA | located in, IDA PMID:24363316; IEA
- AT2G01755: located in, HDA PMID:25293756
- AT2G04845: located in, IDA PMID:32633465
- AT2G05420: located in, IDA
- AT2G12900: located in, IDA PMID:25093810
- AT2G15320: located in, HDA PMID:25293756
- AT2G17190: is active in, IBA | located in, IDA PMID:23336935; IEA
- AT2G17340: is active in, IBA | located in, HDA PMID:25293756
- AT2G20760: located in, HDA PMID:25293756
- AT2G21130: located in, HDA PMID:25293756
- AT2G21250: is active in, IBA | located in, HDA PMID:25293756
- AT2G21260: is active in, IBA | located in, HDA PMID:25293756
- AT2G22620: is active in, IDA PMID:38743860
- AT2G23110: located in, HDA PMID:25005920
- AT2G23120: located in, HDA PMID:25005920; HDA PMID:25293756
- AT2G25450: located in, HDA PMID:25293756
- AT2G26230: located in, HDA PMID:25293756
- AT2G27200: is active in, IBA | located in, IDA PMID:26272902; IEA
- AT2G29340 (NAD-dependent epimerase/dehydratase family protein): located in, HDA PMID:25293756
- AT2G29370: located in, HDA PMID:25293756
- AT2G30060 (Pleckstrin homology (PH) domain superfamily protein): located in, HDA PMID:25293756
- AT2G31370: located in, IDA PMID:25093810
- AT2G31390: is active in, IBA | located in, HDA PMID:25293756; IDA PMID:28441933
- AT2G32090: located in, HDA PMID:25293756
- AT2G32150: located in, IDA PMID:34824243
- AT2G32520: located in, HDA PMID:25293756
- AT2G32760: located in, IDA PMID:29184027
- AT2G33255: located in, HDA PMID:25293756
- AT2G33370: located in, HDA PMID:28887381
- AT2G33690 (Late embryogenesis abundant protein, group 6): located in, HDA PMID:25005920
- AT2G33830: located in, HDA PMID:25293756
- AT2G34890: located in, IDA PMID:30030857
- AT2G35820: located in, HDA PMID:25293756
- AT2G35840: located in, HDA PMID:25293756
- AT2G35920: located in, IDA PMID:38113339
- AT2G36130: located in, HDA PMID:25293756
- AT2G36580: located in, HDA PMID:25293756
- AT2G37500 (arginine biosynthesis protein ArgJ family): located in, HDA PMID:25293756
- AT2G38240: located in, IDA PMID:28760569
- AT2G38590: located in, HDA PMID:25293756
- AT2G38870: located in, HDA PMID:25293756
- AT2G39020: located in, IDA PMID:32633465
- AT2G40660: located in, HDA PMID:25293756; HDA PMID:28887381
- AT2G40765: located in, HDA PMID:28887381
- AT2G40980: located in, HDA PMID:28887381
- AT2G41090: located in, HDA PMID:28887381
- AT2G41410: located in, HDA PMID:28887381
- AT2G41790: is active in, IBA | located in, HDA PMID:25293756; HDA PMID:28887381
- AT2G41840: located in, HDA PMID:28887381
- AT2G41960: located in, HDA PMID:25293756
- AT2G42100 (Actin-like ATPase superfamily protein): located in, HDA PMID:25293756
- AT2G42130: located in, HDA PMID:28887381
- AT2G42170: located in, HDA PMID:25293756
- AT2G42220: located in, HDA PMID:28887381
- AT2G42270: located in, HDA PMID:28887381
- AT2G42490: located in, HDA PMID:28887381
- AT2G42520: located in, HDA PMID:28887381; IDA PMID:29877633
- AT2G42560: located in, HDA PMID:25005920
- AT2G42690: located in, HDA PMID:25293756; HDA PMID:28887381
- AT2G42710 (Ribosomal protein L1p/L10e family): located in, HDA PMID:28887381
- AT2G42750 (DNAJ heat shock N-terminal domain-containing protein): located in, HDA PMID:28887381
- AT2G42770: located in, HDA PMID:28887381
- AT2G42910: located in, HDA PMID:25293756; HDA PMID:28887381
- AT2G42960: located in, HDA PMID:28887381
- AT2G43030: located in, HDA PMID:28887381
- AT2G43120: located in, IDA PMID:24947605; IEA
- AT2G43160: located in, HDA PMID:28887381
- AT2G43460: located in, HDA PMID:28887381
- AT2G43560: located in, HDA PMID:28887381
- AT2G43630: located in, HDA PMID:28887381
- AT2G43640 (Signal recognition particle, SRP9/SRP14 subunit): located in, HDA PMID:28887381
- AT2G43770: located in, HDA PMID:28887381
- AT2G43780: located in, HDA PMID:28887381
- AT2G43945: located in, HDA PMID:28887381
- AT2G44040: located in, HDA PMID:25293756
- AT2G44060: located in, HDA PMID:25005920; HDA PMID:28887381
- AT2G44120: located in, HDA PMID:28887381
- AT2G44130: is active in, IBA | located in, IDA PMID:25502410
- AT2G44290: located in, HDA PMID:28887381
- AT2G44300: located in, HDA PMID:28887381
- AT2G44310: located in, HDA PMID:25293756; HDA PMID:28887381
- AT2G44525: located in, HDA PMID:28887381
- AT2G44640: located in, HDA PMID:28887381
- AT2G44670: located in, IDA PMID:24600465
- AT2G44710: located in, HDA PMID:28887381
- AT2G44920: located in, HDA PMID:28887381
- AT2G45060: located in, HDA PMID:28887381
- AT2G45290: is active in, IBA | located in, HDA PMID:28887381
- AT2G45630: colocalizes with, IDA PMID:30233632
- AT2G45820: located in, HDA PMID:28887381
- AT2G45910: located in, HDA PMID:25293756
- AT2G45990: located in, HDA PMID:25293756
- AT2G46100 (Nuclear transport factor 2 (NTF2) family protein): located in, HDA PMID:28887381
- AT2G46140: located in, HDA PMID:25005920
- AT2G46540: located in, HDA PMID:28887381
- AT2G46910 (Plastid-lipid associated protein PAP / fibrillin family protein): located in, HDA PMID:28887381
- AT2G47390: located in, HDA PMID:28887381
- AT2G47610: located in, HDA PMID:28887381
- AT2G47640: located in, HDA PMID:28887381
- AT2G47710: located in, HDA PMID:28887381
- AT2G47970: located in, HDA PMID:25293756; HDA PMID:28887381
- AT2G48020: located in, HDA PMID:28887381
- AT3G01490: located in, HDA PMID:28887381; IDA (part of PO:0000293) PMID:29101334; IEA
- AT3G01520: located in, HDA PMID:25293756; HDA PMID:28887381
- AT3G01740: located in, HDA PMID:28887381
- AT3G01800: located in, HDA PMID:28887381
- AT3G01920: located in, HDA PMID:28887381
- AT3G02080: located in, HDA PMID:28887381
- AT3G02190 (Ribosomal protein L39 family protein): located in, HDA PMID:28887381
- AT3G02200: located in, HDA PMID:28887381
- AT3G02360: is active in, IBA | located in, IDA PMID:26941195; IPI with AT3G02360 PMID:26941195; IEA
- AT3G02420: located in, HDA PMID:28887381
- AT3G02450: located in, HDA PMID:28887381
- AT3G02480: located in, HDA PMID:25005920
- AT3G02510: located in, HDA PMID:28887381
- AT3G02530 (TCP-1/cpn60 chaperonin family protein): located in, HDA PMID:28887381
- AT3G02560: located in, HDA PMID:28887381
- AT3G02740: located in, HDA PMID:28887381
- AT3G02770: located in, HDA PMID:28887381
- AT3G02860: located in, IDA PMID:26583028
- AT3G02880: located in, HDA PMID:28887381
- AT3G02900: located in, HDA PMID:28887381
- AT3G03080 (Zinc-binding dehydrogenase family protein): located in, HDA PMID:28887381
- AT3G03100: located in, HDA PMID:28887381
- AT3G03270: located in, HDA PMID:28887381
- AT3G03560: located in, HDA PMID:28887381
- AT3G03960 (TCP-1/cpn60 chaperonin family protein): located in, HDA PMID:28887381
- AT3G04050: located in, HDA PMID:28887381
- AT3G04550: located in, HDA PMID:28887381
- AT3G04600: located in, HDA PMID:28887381; IEA; ISS PMID:16297076
- AT3G04650 (FAD/NAD(P)-binding oxidoreductase family protein): located in, HDA PMID:28887381
- AT3G04780: located in, HDA PMID:25293756
- AT3G04830: located in, HDA PMID:28887381
- AT3G04840 (Ribosomal protein S3Ae): is active in, IBA | located in, HDA PMID:28887381
- AT3G04920: located in, HDA PMID:28887381
- AT3G05000: located in, HDA PMID:28887381
- AT3G05070: located in, HDA PMID:28887381
- AT3G05280: located in, HDA PMID:28887381
- AT3G05350: located in, HDA PMID:25293756
- AT3G05545: located in, IDA PMID:35819066
- AT3G05560: located in, HDA PMID:28887381
- AT3G05600: located in, IDA PMID:28497532
- AT3G05900: located in, HDA PMID:25293756; HDA PMID:28887381
- AT3G06035 (Glycoprotein membrane precursor GPI-anchored): located in, HDA PMID:28887381
- AT3G06610: located in, HDA PMID:25293756; HDA PMID:28887381
- AT3G06670 (binding protein): located in, IDA PMID:28678890
- AT3G06690: located in, HDA PMID:28887381
- AT3G07110: located in, HDA PMID:28887381
- AT3G07230: located in, HDA PMID:28887381
- AT3G07480: located in, HDA PMID:28887381
- AT3G07568: located in, HDA PMID:28887381
- AT3G07660: located in, HDA PMID:28887381
- AT3G07720: located in, HDA PMID:25293756; HDA PMID:28887381
- AT3G08600: located in, HDA PMID:28887381
- AT3G08640: located in, HDA PMID:28887381
- AT3G08680: located in, HDA PMID:28887381
- AT3G08740: located in, HDA PMID:28887381; IEA
- AT3G08930: located in, HDA PMID:28887381
- AT3G08943: located in, HDA PMID:25293756; HDA PMID:28887381
- AT3G08947: located in, HDA PMID:25293756; HDA PMID:28887381
- AT3G09030: located in, IDA PMID:29085068; IEA
- AT3G09200: located in, HDA PMID:28887381
- AT3G09440: located in, TAS PMID:11402207; HDA PMID:25293756
- AT3G09480: located in, HDA PMID:28887381
- AT3G09500: located in, HDA PMID:28887381
- AT3G09630: located in, HDA PMID:28887381
- AT3G09680: located in, HDA PMID:28887381
- AT3G09830 (Protein kinase superfamily protein): located in, HDA PMID:28887381
- AT3G09860 (actin T1-like protein): located in, HDA PMID:28887381
- AT3G09970: is active in, IBA | located in, IDA PMID:26742850; IEA
- AT3G09980: located in, HDA PMID:28887381
- AT3G10020: located in, HDA PMID:25293756; HDA PMID:28887381
- AT3G10060: located in, HDA PMID:28887381
- AT3G10090: located in, HDA PMID:28887381
- AT3G10260: located in, HDA PMID:28887381
- AT3G10350: located in, HDA PMID:28887381
- AT3G10610: located in, HDA PMID:28887381
- AT3G10840: located in, HDA PMID:28887381
- AT3G10860: located in, HDA PMID:28887381
- AT3G10950: located in, HDA PMID:28887381
- AT3G11070: located in, HDA PMID:28887381
- AT3G11130 (Clathrin, heavy chain): located in, HDA PMID:28887381
- AT3G11250: located in, HDA PMID:28887381
- AT3G11450: is active in, IBA | located in, HDA PMID:28887381
- AT3G11500: located in, HDA PMID:28887381
- AT3G11510: located in, HDA PMID:28887381
- AT3G11560: located in, HDA PMID:28887381
- AT3G11630: located in, HDA PMID:28887381
- AT3G11770: located in, HDA PMID:28887381
- AT3G11800: located in, HDA PMID:28887381
- AT3G11830: located in, HDA PMID:25293756; HDA PMID:28887381
- AT3G11930: located in, HDA PMID:28887381
- AT3G12050: is active in, IBA | located in, HDA PMID:28887381
- AT3G12260: located in, HDA PMID:28887381
- AT3G12290: is active in, IBA | located in, HDA PMID:28887381
- AT3G12390: located in, HDA PMID:25293756; HDA PMID:28887381
- AT3G12915: is active in, IBA | located in, HDA PMID:25293756
- AT3G13070: located in, HDA PMID:28887381
- AT3G13120 (Ribosomal protein S10p/S20e family protein): located in, HDA PMID:28887381
- AT3G13160: located in, HDA PMID:28887381
- AT3G13440: located in, IDA PMID:31968122
- AT3G13560 (O-Glycosyl hydrolases family 17 protein): located in, HDA PMID:28887381
- AT3G13580: located in, HDA PMID:28887381
- AT3G13930: located in, HDA PMID:28887381
- AT3G14067: located in, HDA PMID:28887381
- AT3G14390: located in, HDA PMID:28887381
- AT3G14600: located in, HDA PMID:28887381
- AT3G14840: located in, HDA PMID:28887381
- AT3G15090: located in, HDA PMID:28887381
- AT3G15260: located in, HDA PMID:28887381
- AT3G15356: located in, HDA PMID:28887381
- AT3G15520: located in, HDA PMID:28887381
- AT3G15610 (Transducin/WD40 repeat-like superfamily protein): located in, HDA PMID:28887381
- AT3G15640: located in, HDA PMID:28887381
- AT3G15670: located in, HDA PMID:25005920; IEA
- AT3G15700: located in, HDA PMID:28887381
- AT3G15810: located in, HDA PMID:28887381
- AT3G15980: located in, HDA PMID:28887381
- AT3G16080: located in, HDA PMID:28887381
- AT3G16190: located in, HDA PMID:25293756; HDA PMID:28887381
- AT3G16530: located in, HDA PMID:28887381
- AT3G16700: located in, HDA PMID:28887381
- AT3G16780: located in, HDA PMID:28887381
- AT3G17020: located in, HDA PMID:28887381
- AT3G17410: located in, HDA PMID:28887381; IDA PMID:29928509; IEA
- AT3G17720: located in, HDA PMID:28887381
- AT3G17780 (B-cell receptor-associated-like protein): located in, HDA PMID:28887381
- AT3G17940: located in, HDA PMID:25293756; HDA PMID:28887381
- AT3G18060 (transducin family protein / WD-40 repeat family protein): located in, HDA PMID:25293756; HDA PMID:28887381
- AT3G18190: located in, HDA PMID:28887381
- AT3G18240 (Ribosomal protein S24/S35): located in, HDA PMID:28887381
- AT3G18410: located in, HDA PMID:28887381
- AT3G18420: located in, HDA PMID:28887381
- AT3G18790: located in, HDA PMID:28887381
- AT3G19010 (2-oxoglutarate (2OG) and Fe(II)-dependent oxygenase superfamily protein): located in, HDA PMID:25293756
- AT3G19340: located in, HDA PMID:28887381
- AT3G19508 (complex 1 protein, LYR family protein): located in, HDA PMID:28887381
- AT3G20390: is active in, IBA | located in, HDA PMID:25293756; HDA PMID:28887381
- AT3G20680: located in, HDA PMID:28887381
- AT3G20820: located in, HDA PMID:28887381
- AT3G21360: located in, HDA PMID:28887381
- AT3G21400: located in, HDA PMID:28887381
- AT3G21650: located in, IDA PMID:19672620; IEA
- AT3G21670: located in, HDA PMID:28887381
- AT3G21710: located in, IDA PMID:24567189
- AT3G21790: located in, HDA PMID:28887381
- AT3G22060 (Receptor-like protein kinase-related family protein): located in, HDA PMID:28887381
- AT3G22230: located in, HDA PMID:28887381
- AT3G22235: located in, HDA PMID:28887381
- AT3G22490: located in, HDA PMID:25005920
- AT3G22600: located in, HDA PMID:28887381
- AT3G22750 (Protein kinase superfamily protein): located in, HDA PMID:28887381; IDA PMID:39449177; IEA
- AT3G22850: located in, HDA PMID:28887381
- AT3G23390: located in, HDA PMID:28887381
- AT3G23460: located in, HDA PMID:25293756
- AT3G23570: located in, HDA PMID:25293756
- AT3G23600: located in, HDA PMID:25293756; HDA PMID:28887381
- AT3G24360: located in, HDA PMID:28887381
- AT3G24790: located in, IDA PMID:38689493
- AT3G24830: located in, HDA PMID:28887381
- AT3G25150: is active in, IBA | located in, HDA PMID:28887381
- AT3G25680: located in, HDA PMID:28887381
- AT3G25960: located in, HDA PMID:28887381
- AT3G26000: located in, IDA PMID:26386272
- AT3G26020: located in, IDA PMID:19672620
- AT3G26070: located in, HDA PMID:28887381
- AT3G26340 (N-terminal nucleophile aminohydrolases (Ntn hydrolases) superfamily protein): is active in, IBA | located in, HDA PMID:25293756; HDA PMID:28887381
- AT3G26450: is active in, IBA | located in, HDA PMID:25293756; HDA PMID:28887381
- AT3G26935: located in, HDA PMID:28887381

Identifier: GO:0005829
Parent terms: is a cellular anatomical structure; part of cytoplasm
Child terms with annotated genes: phosphopyruvate hydratase complex (3); chaperonin-containing T-complex (9); ribonucleoside-diphosphate reductase complex (2); cytosolic ribosome (328); cytosolic proteasome complex (1); ER membrane insertion complex (3); Las1 complex (1); molybdopterin adenylyltransferase complex (1); sulfurtransferase complex (5)
